Organism: Caenorhabditis elegans
Source: WormBase phenotype annotations

Genes whose perturbation gives this phenotype (4):
- set-2 (Histone-lysine N-methyltransferase set-2): (RNAi) WBPaper00050929
- wdr-5.1 (WD repeat-containing protein wdr-5.1): (allele) WBPaper00058938
- jhdm-1 (JmjC domain-containing histone demethylation protein 1): (allele) WBPaper00058938
- spr-5 (Lysine-specific histone demethylase 1): (allele) WBPaper00045092

Phenotype: transgenerational accumulation of histone methylation
The amount of histone methylation, for example as measured by the amount of H3K4me2, increases over successive generations
Identifier: WBPhenotype:0002167
Parent terms: is a histone methylation variant
